DESETHYL ISOQUINE
Homo sapiens, Probes & Drugs

Targets (4):
- CYP1A2 (cytochrome P450 family 1 subfamily A member 2): biochemical pActivity 5.1
- CYP2C19 (cytochrome P450 family 2 subfamily C member 19): biochemical pActivity 4.21
- CYP2C8 (cytochrome P450 family 2 subfamily C member 8): biochemical pActivity 4.64
- CYP2D6 (cytochrome P450 family 2 subfamily D member 6 (gene/pseudogene)): biochemical pActivity 5.47
